Organism: Xenopus laevis
Source: Gene Ontology annotations
Aspect: molecular function
Evidence codes: IEA electronic annotation

Genes annotated directly (1):
- dctpp1.L: enables, IEA

GO term: dCTP diphosphatase activity
Catalysis of the reaction: dCTP + H2O = dCMP + H+ + diphosphate.
Identifier: GO:0047840
Synonyms: dCTP pyrophosphatase activity
Parent terms: is a nucleoside triphosphate diphosphatase activity
